microRNA set: negative regulation of lung goblet cell differentiation (GO:1901250)
Species: Mus musculus
Database: miEAA, GO Annotations indirect mature

microRNAs (13):
- mmu-miR-128-3p
- mmu-miR-129-5p
- mmu-miR-17-5p
- mmu-miR-181a-5p
- mmu-miR-1897-5p
- mmu-miR-223-3p
- mmu-miR-335-3p
- mmu-miR-34a-5p
- mmu-miR-34b-5p
- mmu-miR-425-5p
- mmu-miR-5101
- mmu-miR-692
- mmu-miR-9-5p
